# GO0090003 regulation of establishment of protein localization in plasma membrane

Organism: Mus musculus
Source: miEAA, miRWalk GO mature

microRNAs (4):
mmu-miR-425-5p, mmu-miR-503-5p, mmu-miR-124-3p, mmu-miR-340-5p
